# neurodevelopmental disorder with congenital cardiac defects and variable renal and ocular abnormalities

Organism: Drosophila melanogaster
Source: Alliance of Genome Resources disease annotations
Evidence codes: IEA electronic annotation

A autosomal dominant intellectual developmental disorder characterized by global developmental delay with hypotonia, mildly delayed walking and speech acquisition, impaired intellectual development ranging from learning difficulties to severe cognitive impairment, behavioral abnormalities or autistic features, and congenital heart defects that has material basis in heterozygous mutation in the KDM2B gene on chromosome 12q24.

Associated genes (1):
- Kdm2 (Lysine demethylase 2): implicated via orthology, IEA based on KDM2B (Hsa)

Identifier: DOID:0070694
Synonyms: NEDCRO
Parent terms: is a autosomal dominant intellectual developmental disorder
